Organism: Rattus norvegicus
Source: Gene Ontology annotations
Aspect: biological process
Evidence codes: IDA direct assay; IMP mutant phenotype; ISO sequence orthology

Genes annotated directly (6):
- Ins2 (insulin 2): involved in, ISO
- Adora1 (adenosine A1 receptor): involved in, IDA PMID:2167912
- Ash1l (ASH1 like histone lysine methyltransferase): acts upstream of or within, ISO
- Nlrp3 (NLR family, pyrin domain containing 3): involved in, ISO
- Il4 (interleukin 4): involved in, IDA PMID:17250684
- Pparg (peroxisome proliferator-activated receptor gamma): involved in, IMP PMID:18479673

Further genes annotated to more specific terms (8):
- Adcyap1 (adenylate cyclase activating polypeptide 1)
- Fcgr2b (Fc gamma receptor 2B)
- Il20rb (interleukin 20 receptor subunit beta)
- Npy (neuropeptide Y)
- Npy1r (neuropeptide Y receptor Y1)
- Npy5r (neuropeptide Y receptor Y5)
- Selenos (selenoprotein S)
- Spn (sialophorin)

GO term: negative regulation of acute inflammatory response
Any process that stops, prevents, or reduces the frequency, rate, or extent of an acute inflammatory response.
Identifier: GO:0002674
Synonyms: down regulation of acute inflammatory response; down-regulation of acute inflammatory response; downregulation of acute inflammatory response
Parent terms: is a regulation of acute inflammatory response; is a negative regulation of inflammatory response
Regulates: negatively regulates acute inflammatory response
Child terms with annotated genes: negative regulation of acute inflammatory response to antigenic stimulus (8); negative regulation of acute inflammatory response to non-antigenic stimulus (1)
